# inositol-1,4,5-trisphosphate 3-kinase activity

Organism: Sus scrofa
Source: Gene Ontology annotations
Aspect: molecular function
Evidence codes: IEA electronic annotation

Catalysis of the reaction: 1D-myo-inositol 1,4,5-trisphosphate + ATP = 1D-myo-inositol 1,3,4,5-tetrakisphosphate + ADP + H+.

Genes annotated directly (3):
- IPMK (inositol polyphosphate multikinase): enables, IEA
- ITPKC (inositol-trisphosphate 3-kinase C): enables, IEA
- ITPKA (inositol-trisphosphate 3-kinase A): enables, IEA

Identifier: GO:0008440
Parent terms: is a inositol trisphosphate kinase activity
